Organism: Homo sapiens
Source: Rat Genome Database disease ontology annotations
Evidence codes: EXP inferred from experiment; IAGP association of genotype and phenotype

Genes annotated directly (3):
- ADAM10 (ADAM metallopeptidase domain 10): IAGP from ClinVar PMID:25741868
- C9orf72 (C9orf72-SMCR8 complex subunit): EXP from CTD PMID:26769963; IAGP from ClinVar
- TTC3 (tetratricopeptide repeat domain 3): IAGP from ClinVar PMID:25741868

Further genes annotated to more specific terms (10):
CCNF, CHCHD10, CHMP2B, CYLD, JAGN1, KIF5A, SPG7, SQSTM1, TBK1, VCP

Disease: Frontotemporal Dementia and/or Amyotrophic Lateral Sclerosis
Identifier: DOID:9003713
Synonyms: ALSFTD; amyotrophic lateral sclerosis and/or frontotemporal dementia; CORTICOBASAL SYNDROME; frontotemporal dementia-amyotrophic lateral sclerosis; frontotemporal dementia and/or motor neuron disease; frontotemporal dementia with motor neuron disease
Parent terms: is a amyotrophic lateral sclerosis; is a frontotemporal dementia
Child terms with annotated genes: frontotemporal dementia and/or amyotrophic lateral sclerosis 6 (1); C9orf72 frontotemporal dementia and/or amyotrophic lateral sclerosis (2); frontotemporal dementia and/or amyotrophic lateral sclerosis 2 (2); frontotemporal dementia and/or amyotrophic lateral sclerosis 3 (1); frontotemporal dementia and/or amyotrophic lateral sclerosis 4 (2); frontotemporal dementia and/or amyotrophic lateral sclerosis 7 (2); Frontotemporal Dementia and/or Amyotrophic Lateral Sclerosis-5 (1); Frontotemporal Dementia and/or Amyotrophic Lateral Sclerosis-8 (1)
